# SREBP-SCAP-Insig complex

Organism: Homo sapiens
Source: Gene Ontology annotations
Aspect: cellular component
Evidence codes: IBA biological aspect of ancestor; IDA direct assay; NAS non-traceable author statement

A protein complex formed by the association of sterol regulatory element binding protein (SREBP), SREBP-cleavage-activating protein (SCAP), and an Insig protein (Insig-1 or Insig-2) in the ER membrane.

Genes annotated directly (5):
- SREBF2 (sterol regulatory element binding transcription factor 2): part of, IDA PMID:12202038; NAS PMID:12202038; IDA PMID:12242332
- SREBF1 (sterol regulatory element binding transcription factor 1): part of, NAS PMID:12202038
- INSIG1 (insulin induced gene 1): part of, IDA PMID:12202038; NAS PMID:12202038; IDA PMID:15899885; IBA
- SCAP (SREBF chaperone): part of, NAS PMID:12202038
- INSIG2 (insulin induced gene 2): part of, NAS PMID:12202038; IDA PMID:12242332; IBA

Identifier: GO:0032937
Parent terms: is a membrane protein complex; is a endoplasmic reticulum protein-containing complex; part of endoplasmic reticulum membrane
